Structure: sinoatrial node
Species: Danio rerio
Database: Alliance of Genome Resources curated wild-type expression
Description: Portion of tissue containing  3 and 30 cells  in dorsal right quadrant of atrium that initiate heart beat.
Identifier: ZFA:0005069
Parent terms: is a anatomical entity; is a portion of tissue; part of atrium; part of cardiac conduction system
Aspect: zebrafish anatomy

Genes expressed here (2):
- fgf13a (fibroblast growth factor 13a): (Larval:Protruding-mouth, RNA in situ) PMID:27593944
- isl1a (ISL LIM homeobox 1a): (Adult, RNA in situ) PMID:23077655
